Widened subarachnoid space
Homo sapiens, DisGeNET, all sources

UMLS: C1846151
Class: Finding

Score 0.1 to 0.3 (35):
AGTR2, AHCY, CLCN4, DLG3, DMD, ACSL4, GDI1, HCFC1, MECP2, PAK3, RPS6KA3, SYP, TSPAN7, ZNF711, ZNF41, USP9X, ARHGEF6, FRMPD4, MED12, MID2, IL1RAPL1, CNKSR2, IQSEC2, FTSJ1, ACTL6B,
STEEP1, UPF3B, ALG13, SLC9A7, RAB39B, PTCHD1, ARX, ZNF81, USP27X, ALG11
